# Carboxylesterase type B, active site

Organism: Homo sapiens
Source: Harmonizome dataset InterPro Predicted Protein Domain Annotations
Set type: protein domain
Association: protein-protein domain associations by sequence similarity to domain signatures
Measurement: association by computational motif search

Genes (7):
CES2, CES5A, BCHE, CES1, ACHE, CES3, CES4A

Link: https://www.ebi.ac.uk/interpro/entry/IPR019826
